# osteogenesis imperfecta, type XXII

Organism: Homo sapiens
Source: GenCC gene-disease validity submissions

Genes (1):
- CCDC134 (coiled-coil domain containing 134): limited (autosomal recessive, Ambry Genetics); limited (unknown, Labcorp Genetics (formerly Invitae)) PMID:32181939 PMID:34204301

Identifier: MONDO:0030714
